Organism: Homo sapiens
Source: DisGeNET, all sources
Class: Congenital Abnormality

Score 0.1 to 0.3 (3):
- CREBBP (CREB binding lysine acetyltransferase)
- EP300 (EP300 lysine acetyltransferase)
- PIK3R2 (phosphoinositide-3-kinase regulatory subunit 2)

Score below 0.1, mostly text-mined (5):
ELN, DMTN, GPER1, MAOA, ROS1

Disease: Vascular ring
UMLS: C0221214
